# bub1-bub3 complex

Organism: Drosophila melanogaster
Source: Gene Ontology annotations
Aspect: cellular component
Evidence codes: IBA biological aspect of ancestor

Protein complex that associates with the kinetochores.

Genes annotated directly (1):
- Bub3 (Bub3): part of, IBA

Identifier: GO:1990298
Parent terms: is a protein-containing complex
